Organism: Rattus norvegicus
Source: Alliance of Genome Resources disease annotations
Evidence codes: IEA electronic annotation

Associated genes (1):
- Coa6 (cytochrome c oxidase assembly factor 6): implicated via orthology, IEA based on COA6 (Sce)

Further genes annotated to more specific terms (3):
- Cox15 (cytochrome c oxidase assembly factor COX15)
- Coa5 (cytochrome C oxidase assembly factor 5)
- Tymp (thymidine phosphorylase)

Disease: COX deficiency, infantile mitochondrial myopathy
A cytochrome-c oxidase deficiency disease characterized by myotonia, abnormalities of the heart and kidneys, and lactic acidosis.
Identifier: DOID:0050713
Synonyms: fatal infantile cardioencephalomyopathy due to cytochrome c oxidase deficiency; fatal infantile COX deficiency; fatal infantile cytochrome C oxidase deficiency; fatal infantile encephalocardiomyopathy
Parent terms: is a hypertrophic cardiomyopathy; is a cytochrome-c oxidase deficiency disease; is a mitochondrial encephalomyopathy
Child terms with annotated genes: mitochondrial complex IV deficiency nuclear type 2 (1); mitochondrial complex IV deficiency nuclear type 6 (1); mitochondrial complex IV deficiency nuclear type 9 (1); mitochondrial complex IV deficiency nuclear type 13 (1)
